GO0003824 catalytic activity
Homo sapiens, miEAA, miRWalk GO mature

microRNAs (58):
hsa-let-7a-5p, hsa-let-7b-5p, hsa-let-7d-5p, hsa-miR-100-5p, hsa-miR-106b-5p, hsa-miR-10a-5p, hsa-miR-1229-3p, hsa-miR-124-3p, hsa-miR-125a-5p, hsa-miR-1260b, hsa-miR-142-3p, hsa-miR-143-3p, hsa-miR-146a-5p, hsa-miR-149-5p, hsa-miR-155-5p, hsa-miR-16-5p, hsa-miR-17-5p, hsa-miR-186-5p, hsa-miR-18a-3p, hsa-miR-18a-5p, hsa-miR-192-5p, hsa-miR-193b-3p, hsa-miR-196a-5p, hsa-miR-19b-3p, hsa-miR-21-5p,
hsa-miR-210-3p, hsa-miR-215-5p, hsa-miR-217-5p, hsa-miR-221-3p, hsa-miR-23b-3p, hsa-miR-24-3p, hsa-miR-26b-5p, hsa-miR-30a-3p, hsa-miR-30b-5p, hsa-miR-30d-5p, hsa-miR-30e-3p, hsa-miR-320a-3p, hsa-miR-324-3p, hsa-miR-331-3p, hsa-miR-335-5p, hsa-miR-342-3p, hsa-miR-34a-5p, hsa-miR-375-3p, hsa-miR-421, hsa-miR-423-5p, hsa-miR-484, hsa-miR-505-3p, hsa-miR-545-3p, hsa-miR-615-3p, hsa-miR-625-5p,
hsa-miR-652-3p, hsa-miR-7-5p, hsa-miR-744-5p, hsa-miR-769-3p, hsa-miR-769-5p, hsa-miR-92a-3p, hsa-miR-941, hsa-miR-98-5p
